# hypomethylation of CpG island

Organism: Homo sapiens
Source: miEAA, miRPathDB GO Biological process mature

microRNAs (1):
- hsa-miR-124-3p
